Signature: Liver_Capurso06_990genes
Species: Homo sapiens
Database: GeneSigDB
Description: SuppTable1. Gene List for liver metastasis
Tissue: Liver
Study organism: Human
Platform: Affymetrix human genome U133 (HG-U133A and HG-133B)
Source paper: PMID 16728581, SuppTable11

Genes (971):
ABCA7, ABCB8, ABCC6, ABCD4, ABCG2, ABHD17A, ABHD2, ABHD5, ABTB1, AC005035.1, AC046134.1, ACAA1, ACAP1, ACBD4, ACO2, ACOT7, ACOX2, ACTG1, ACTG2, ACTN1, ADAM23, ADAMTSL2, ADAP2, ADARB1, ADCY3,
ADGRB1, ADGRB2, ADGRL1, ADISSP, ADM, AEBP1, AEN, AFTPH, AGO2, AGPAT2, AHSA2P, AIDA, AKAP1, AKAP4, AL353715.1, AL928654.7, ALCAM, ALDH5A1, ALG13, AMPD3, ANG, ANK2, ANKRD13B, ANKRD19P, ANKRD26,
ANKRD27, ANKS1B, ANO4, ANOS1, ANXA11, ANXA2, ANXA5, AP000347.4, AP2S1, AP3B1, APLNR, APLP2, APOC1, APPBP2, ARCN1, ARF3, ARF4, ARHGAP15, ARHGAP33, ARHGAP4, ARHGAP45, ARHGAP9, ARHGDIB, ARHGEF39, ARL4C,
ARL6IP4, ARMC9, ARNT, ARPC4, ARPP19, ARRB2, ASAP1, ASMTL, ASPSCR1, ATF4, ATF6B, ATF7, ATG9A, ATP2A1, ATP2A2, ATP2B2, ATP5ME, ATP6V1G1, AXIN2, AZI2, AZIN1, BAD, BCAS1, BCL2L13, BCLAF1,
BDH1, BDKRB2, BGN, BHLHE40, BHLHE41, BIN1, BIRC2, BLOC1S1, BMP5, BMP7, BORCS6, BORCS8, BST2, BTN3A1, BTN3A3, BTNL9, C18orf54, C1orf162, C1QB, C2orf72, C3AR1, C6orf89, C9orf40, CACNA1A, CACNB1,
CALHM2, CAMSAP1, CAPN3, CAPZB, CARD14, CARD8, CASP6, CBR1, CC2D1A, CCDC106, CCDC150, CCDC6, CCDC77, CCDC78, CCHCR1, CCL23, CCM2L, CCNC, CCNF, CD14, CD163, CD37, CD44, CD69, CD8B,
CDC27, CDC37L1, CDC50A, CDHR5, CDIPT, CDK10, CDK16, CDK5RAP3, CDS2, CELA2B, CEP57L1, CEP78, CFTR, CGB7, CGGBP1, CGREF1, CHMP4B, CHST12, CIRBP, CISD3, CKMT1A, CLDN1, CLEC7A, CLIP1, CLPS,
CMKLR1, CMTR1, CNGB1, COG4, COL11A1, COL16A1, COL1A1, COL1A2, COL26A1, COL5A1, COL5A2, COL6A2, COL8A1, COPB1, COQ4, COX11, COX7C, CPA1, CPA2, CPB1, CPOX, CPPED1, CPSF7, CPVL, CRAT,
CREBRF, CSDE1, CSF1R, CSPG4, CTBP2, CTD-2314B22.3, CTIF, CTRB2, CTRC, CTXN1, CXCL14, CYB5R3, CYBB, CYLD, CYP24A1, CYP4F3, CYRIA, CYTH4, DAG1, DALRD3, DBF4B, DCHS1, DDR1, DDX3Y, DEGS2,
DENND5A, DFFA, DGLUCY, DIAPH2, DLG4, DMC1, DNAJB11, DNAJC22, DNASE1L1, DNPH1, DOCK8, DOK6, DRD3, DST, DUSP8, DVL2, DXO, DYNLT3, EBF1, EDA, EEIG1, EFEMP2, EGFL7, EIF2A, EIF2AK3,
EIF3A, EIF3K, ELF3, ELK1, ELN, ELOVL2, ELOVL7, EMP1, EMSY, ENO1, ENSA, ENTPD1, EPB41L5, EPHA3, EPO, EPS8L1, EPS8L2, EPYC, ERCC6, ERG28, ERLIN2, ERP44, ESRP1, EVI2A, EVL,
F11R, F12, F5, F7, FAM20B, FAM216A, FAM3A, FAM53B, FAXDC2, FBXL19, FBXL7, FBXO44, FCGR3B, FDXR, FETUB, FGL2, FHOD3, FKBP8, FLRT3, FLT4, FN1, FNDC1, FNDC3B, FNIP2, FOLR2,
FOXP1, FRZB, FTH1, FUBP1, FUT6, FXR1, FYB1, FZD6, GABBR2, GABRA6, GABRD, GAD2, GADD45A, GALNT10, GALT, GAS2L1, GATAD2A, GATB, GBA1, GBE1, GCG, GCHFR, GFPT1, GGT5, GHITM,
GIMAP8, GIT2, GJA1, GLI1, GLIS3, GLUD1, GLYCTK, GMPR2, GNB5, GPAT3, GPN1, GPR153, GPR155, GPR162, GRK5, GSG1, GTF2A1L, GTF2I, GTSE1, H2AC25, H4C12, HAO1, HAPLN1, HAUS7, HBA1,
HBB, HCFC1R1, HDAC4, HECA, HGD, HIPK1, HLA-DMB, HLA-DPA1, HLA-DPB1, HLA-DQB1, HLA-DRA, HLA-DRB3, HLX, HMG20B, HMGCLL1, HMGN2, HNRNPLL, HR, HSD17B10, HSD17B11, HSP90B1, HSPG2, HTR7, ID4, IER3,
IFFO1, IFRD1, IGBP1, IGF2BP2, IGFLR1, IGHGP, IGKC, IGSF6, IL11, IL11RA, IL1B, IL6ST, IL7, IMPDH1, INHBA, INS, INTS15, INVS, IPO7, IQCC, IQCK, IRAG1, IRAK3, ISOC2, ITGA7,
ITGA9, ITGAV, ITGB1, ITGB2, ITPR3, ITSN1, IVNS1ABP, JAG1, JAK1, JMJD1C, JSRP1, JUP, KATNB1, KCNH6, KCNK1, KCNK10, KDM4A, KDM5B, KDM5D, KDM8, KHDRBS1, KIAA0930, KIAA1549, KIF1B, KIF5B,
KIFC2, KITLG, KLF11, KLF16, KLF3, KLF6, KLHL23, KLHL24, KLHL25, KLHL3, KRABD4, KRT18, KRT19, L3MBTL1, LAMB1, LAPTM5, LCK, LCN2, LCOR, LDLR, LGALS8, LHFPL6, LIF, LILRA2, LILRA6,
LINC00205, LMO2, LPCAT4, LPIN1, LPL, LRAT, LRATD2, LRFN1, LRFN4, LRP1, LRRC14, LRRC17, LRRC37A2, LRRFIP1, LRRN2, LSM14B, LST1, LTB4R, LTBP1, LTBP2, LTO1, LURAP1, LY6H, LZTFL1, MACF1,
MAD1L1, MAFF, MAGEA11, MAGI1, MAN2A1, MAN2B2, MAP1LC3B2, MAP4K5, MAP6D1, MAP7, MAP7D3, MAPK11, MAPK12, MAPK3, MAPK8IP2, MARCHF2, MARCHF5, MARCHF6, MAST2, MAST4, MBD3, MCM8, MDGA2, MECP2, MED12,
MED20, MEF2C, MEIS2, MEOX1, MFHAS1, MGP, MICALL2, MICOS10P1, MIR21, MKLN1, MKS1, MMP24, MNDA, MPEG1, MPHOSPH9, MROH1, MRPS12, MRPS26, MRPS34, MS4A4A, MS4A6A, MS4A7, MSR1, MTARC2, MTCL2,
MTMR1, MTRF1L, MUC3A, MUM1, MVB12B, MX2, MXD4, MYEF2, MYH11, MYH9, MYLK, MYO15B, MYO5C, NAAA, NAIP, NAPEPLD, NAPSB, NCKAP1, NDST1, NDUFA7, NDUFB7, NEB, NEDD4L, NEURL1B, NFAM1,
NFATC3, NFATC4, NFKBIB, NFKBIZ, NHERF2, NKG7, NLGN4X, NMT1, NNMT, NOG, NOL7, NOTCH3, NOX1, NPAS2, NPEPL1, NPHP4, NPM3, NPY1R, NR2F1, NR2F2, NR5A2, NT5E, NT5M, NUCB1, NUDC,
NUDT18, NUP98, NYX, OGG1, OGT, OLFML2B, OPA3, OR2A9P, OR7A17, ORC5, OS9, OSBP, OTOR, P2RY10, PADI4, PAFAH1B1, PAGR1, PAK5, PALM, PALS1, PAPOLA, PARD3, PATJ, PATL1, PAX6,
PBX2, PCBP4, PCM1, PCOLCE, PCOLCE2, PCYOX1L, PDE2A, PDE4DIP, PDK3, PEA15, PER1, PERP, PFKFB3, PGAP3, PHACTR2, PHF21A, PHF24, PHLDA1, PHLDB1, PID1, PIGT, PIK3CD, PIK3R1, PILRB, PIN1,
PIP4K2B, PITRM1, PIWIL1, PKDCC, PLA2G1B, PLAUR, PLCG1, PLEKHF2, PLGRKT, PLN, PLOD2, PLS1, PLXDC1, PLXNC1, PLXND1, PMCHL1, PMP22, PNLIP, PNLIPRP1, PNLIPRP2, PNPLA3, PNPLA4, PNPO, POLR1HASP, POLR2E,
POU6F1, PPA1, PPIC, PPIP5K1, PPP1R15A, PPP2CB, PPP3CA, PQBP1, PRELP, PRF1, PRKAR1B, PRKCB, PRKD1, PRKRIP1, PRKY, PRLR, PROC, PRPF18, PRR19, PRRC2A, PRRC2C, PRSS2, PRSS3, PRSS35, PSMD5,
PSME4, PSPH, PTDSS1, PTGER2, PTGER3, PTP4A2, PTPA, PTPRC, PXMP4, PYGL, QPRT, QSER1, R3HDM4, RAB11FIP1, RAB18, RAB1A, RAB28, RABEP2, RABEPK, RABL2B, RANBP10, RANBP3, RAPH1, RARA, RASA2,
RASGRP2, RASL12, RASSF5, RBBP6, RBBP8NL, RBL1, RBM33, RCAN1, RCC1L, RECK, REG1A, REG1B, REG3A, RELA, REX1BD, RGPD2, RGS1, RGS12, RGS17, RHOQ, RHPN1, RICTOR, RIN3, RIPOR2, RMI1,
RNASE4, RNASE6, RND2, RNF11, RNF32, RNF6, RNFT2, RO60, RP11-158D1.1, RP11-738E22.2, RPGRIP1L, RPS28, RPS4Y1, RPS6KA3, RRAGC, RTKN2, RTN4, RXRB, RYBP, S100A2, SAC3D1, SAMD14, SAMM50, SARM1, SAV1,
SC5D, SCARA5, SCARB2, SCARF2, SCNN1A, SEMA3B, SEMA3F, SEPHS1, SEPTIN4, SEPTIN6, SERP1, SERPINA10, SERPINA3, SETBP1, SFRP1, SFXN3, SGCD, SGO2, SH3GLB1, SIGLEC7, SIGMAR1, SIK3, SIPA1L1, SIRT1, SIVA1,
SKP2, SLC13A3, SLC13A4, SLC25A31, SLC26A6, SLC26A7, SLC27A3, SLC2A4RG, SLC2A8, SLC36A4, SLC39A14, SLC48A1, SLC49A3, SLC5A12, SLC6A6, SLC7A1, SLCO2B1, SLF2, SMARCC2, SMARCD3, SMC1A, SMNDC1, SNED1, SNRNP25, SNX9,
SOCS5, SOHLH2, SOX12, SOX15, SOX2-OT, SP2, SP8, SPATA20, SPHK1, SPIN2A, SPON2, SQSTM1, SRPK1, SRRT, SRSF8, SSR3, SST, SSTR2, ST8SIA1, STAB1, STAC3, STARD4, STIMATE, STK17A, STK24,
STK40, SUCO, SUFU, SUGP2, SULT1A2, SULT1A4, SUOX, SVIP, SYNE3, SYNGR1, SYNJ2, SZRD1, TAB2, TACC3, TACSTD2, TAL1, TAPT1, TARDBP, TASOR, TBC1D17, TBC1D9, TBX4, TBX6, TCAP, TCF3,
TEFM, TENM1, TGFBI, THBS2, THEM6, THY1, TIMM17B, TINAG, TJP1, TLCD3B, TM4SF1, TM4SF20, TM4SF5, TM9SF3, TM9SF4, TMED5, TMEFF2, TMEM100, TMEM123, TMEM129, TMEM132E, TMEM161A, TMEM167B, TMEM176A, TMEM259,
TMEM62, TMEM74B, TMEM91, TMPRSS2, TNFAIP8, TNFRSF11A, TNFRSF21, TNKS2, TNXA, TOMM34, TOP1, TOR1AIP1, TOR1B, TP53, TP53BP2, TP53TG1, TPCN1, TPD52, TPGS2, TPM2, TPRG1, TRAF3IP3, TRAK1, TRAM1, TRAPPC6A,
TRIM62, TRMT1, TRO, TRPC4, TUBA1C, TUBB6, TUBBP5, TYROBP, U2AF1L4, UBA5, UBAP1, UBE2H, UBE3B, UCHL5, UFL1, UNKL, UQCR11, USP14, USP38, USP47, USP5, USP54, USP9X, USP9Y, VAPA,
VCAN, VEGFA, VEZF1, VMO1, VPS13D, VPS45, VRTN, VSIG10, VSIG4, VTI1A, WAS, WDFY2, WDFY3, WDR45B, WDR82, WLS, XBP1, XK, XPR1, XRCC1, YPEL1, YWHAH, YY1, ZBTB14, ZBTB7A,
ZDHHC8BP, ZFAND5, ZFYVE21, ZHX2, ZNF117, ZNF165, ZNF180, ZNF221, ZNF248, ZNF318, ZNF496, ZNF500, ZNF521, ZNF613, ZNF654, ZNF692, ZNF697, ZNF710, ZNF74, ZNF80, ZRANB1
